Organism: Mus musculus
Source: Mouse Genome Informatics, Mammalian Phenotype annotations of single-gene genotypes

Genes whose perturbation gives this phenotype (10):
- Ikzf1 (IKAROS family zinc finger 1): Ikzf1<tm1Kge>/Ikzf1<tm1Kge> PMID:7923373; Ikzf1<tm2Kge>/Ikzf1<tm2Kge> PMID:8986714
- Il7 (interleukin 7): Il7<hlb368>/Il7<hlb368> PMID:17179092
- Lta (lymphotoxin A): Lta<tm1Dch>/Lta<tm1Dch> PMID:8171322; Lta<hlb382>/Lta<hlb382> PMID:18384745; Ltb/Tnf/Lta<tm1Dvk>/Ltb/Tnf/Lta<tm1Dvk> PMID:12446781
- Ltb (lymphotoxin B): Ltb/Tnf/Lta<tm1Dvk>/Ltb/Tnf/Lta<tm1Dvk> PMID:12446781
- Ltbr (lymphotoxin B receptor): Ltbr<tm1Mmat>/Ltbr<tm1Mmat> PMID:21441458
- Map3k14 (mitogen-activated protein kinase kinase kinase 14): Map3k14<tm1Rds>/Map3k14<tm1Rds> PMID:11251123
- Nfkb2 (nuclear factor of kappa light polypeptide gene enhancer in B cells 2, p49/p100): Nfkb2<Lym1>/Nfkb2<Lym1> PMID:18025196
- Tnf (tumor necrosis factor): Ltb/Tnf/Lta<tm1Dvk>/Ltb/Tnf/Lta<tm1Dvk> PMID:12446781
- Tnfsf11 (tumor necrosis factor (ligand) superfamily, member 11): Tnfsf11<tm1Ywc>/Tnfsf11<tm1Ywc> PMID:11085748; Tnfsf11<tm1Pngr>/Tnfsf11<tm1Pngr> PMID:9950424
- Tox (thymocyte selection-associated high mobility group box): Tox<tm1.1Kay>/Tox<tm1.1Kay> PMID:20818394

Phenotype: absent mesenteric lymph nodes
absence of the lymph nodes located in the mesentery, of which there are 3 classes: ileocolic, juxtaintestinal mesenteric, and central superior group
Identifier: MP:0008465
Parent terms: is a abnormal mesenteric lymph node morphology
